Gene list: MP_FOAM_CELL_RETICULOSIS
Species: Mus musculus
Database: MSigDB 2026.2.Mm, Mammalian Phenotype Ontology
Description: an increase in cells with a vacuolated appearance due to abnormal deposition and retention of lipoproteins and derived from or related to the group of cells having the ability to take up and sequester inert particles and vital dyes, including macrophages and macrophage precursors, specialized endothelial cells lining the sinusoids of the liver, spleen, and bone marrow, and macrophages of lymphatic tissue and fibroblasts of bone marrow
Exact source: MP:0009841

Members (8):
Abcg1, Adgrf5, Asah1, Ldlr, Mexis, Npc1, Pla2g15, Smpd1
